# Brachydactyly type A2

Organism: Homo sapiens
Source: Orphanet rare diseases and associated genes

A rare, congenital limb malformation characterized by shortening (hypoplasia or aplasia) of the middle phalanges of the index finger and, sometimes, of the fifth finger. On radiographs, the middle phalanx of the index fingers often appear triangular and in severely affected cases, the index finger is curved radially. The lower limb phenotype is generally milder.

Associated genes (3):
- GDF5 (growth differentiation factor 5): disease-causing germline mutation(s), PMID:16014698
- BMP2 (bone morphogenetic protein 2): disease-causing germline mutation(s), PMID:19327734 PMID:24710560
- BMPR1B (bone morphogenetic protein receptor type 1B): disease-causing germline mutation(s), PMID:14523231

Identifier: ORPHA:93396
Parent terms: is a Dysostosis with brachydactyly without extraskeletal manifestations
